X-linked myopathy with excessive autophagy
Homo sapiens, Rat Genome Database disease ontology annotations

A myopathy that is characterized by childhood onset of progressive muscle weakness and atrophy primarily affecting the proximal muscles in males between 5 and 10 years old, has material basis in mutation in the VMA21 gene on chromosome Xq28.

Identifier: DOID:0050760
Synonyms: MEAX; XMEA
Parent terms: is a X-linked recessive disease; is a myopathy
Evidence codes: EXP inferred from experiment; IAGP association of genotype and phenotype

Genes annotated directly (1):
- VMA21 (vacuolar ATPase assembly factor VMA21): EXP from CTD; IAGP from ClinVar; IAGP from OMIM; 4 more
